# 17761754-Table3

Organism: Homo sapiens
Source: Harmonizome dataset GeneSigDB Published Gene Signatures
Set type: PubMedID
Association: gene-PubMedID associations by PubMedID of publication reporting gene signature
Measurement: association by data aggregation

Genes (44):
AGXT2 ANKRD23 ANKRD7 BCL2L1 BTBD3 CACNB2 CCNE1 CDC25A CDK4 CLPS COX6C CREB1 CYP11B2 DNAH9 FGF23 FHL1 FLT1 FXYD7 H2AC21 H3C10 HSF2BP IGFBPL1 IGSF8 IL33R KLF2
MAGED2 MAP2K7 MRPL37 NOLC1 OR13C5 PPP1R15A PSMB7 RAB21 RPLP1 RPS5 SKP2 SLC25A19 SLC2A10 SLC6A20 SRP14 SSH2 TMPRSS2 ZNF277 ZNF541

Study: PMID:17761754
Link: http://genesigdb.org/genesigdb/signaturedetail.jsp?signatureId=17761754-Table3
